Organism: Homo sapiens
Source: Harmonizome dataset TISSUES Text-mining Tissue Protein Expression Evidence Scores
Set type: tissue
Association: protein-tissue associations from automated text-mining of biomedical literature
Measurement: association by text-mining

Genes (199):
RET, GDNF, SOX10, EDNRB, VIP, TAC1, EDN3, ELAVL3, CHAT, NRTN, NPS, CALB2, CALB1, CALCA, GFRA1, NPY, HTR3A, SST, PRNP, ENO2, CCK, TH, GAL, NTF3, ARTN,
PSPN, B3GAT1, PYY, MLN, NTS, RASGEF1A, GRP, ACHE, HOXB5, SYP, DBH, GHRL, HOXA4, MRGPRF, GFAP, HAND2, P2RX2, GNG3, GAST, TACR3, GHSR, KIFBP, NGF, CLDN11, TMEM100,
MRGPRE, NGFR, SORBS2, TACR1, PPY, HCRTR1, CARTPT, SLC6A4, TCOF1, DECR1, FOS, IGLV1-51, SNCA, CSGALNACT2, PHACTR4, CNR1, NRG1, DOK6, SLC18A3, S100B, MYO5A, PROKR1, PDYN, ARL6IP1, CHRNA4,
BDNF, ARHGEF3, SPAG7, GCG, ZEB2, TRPV1, NTNG1, NES, SOX8, ASCL1, STAM2, GABBR1, ECE1, ASIC3, TPH1, HCRT, PAX3, NTRK3, HMOX2, GFRA3, TACR2, PHOX2A, NMU, NTF4, SLC6A2,
NALCN, SMURF1, CRH, HOXA13, CTNNAL1, DOK4, RGMB, ADCYAP1, P2RY1, SHARPIN, RBFOX3, NOS1, GPBAR1, BMP4, NTNG2, P2RX3, NOG, KCNA1, INA, NEO1, IQGAP2, NCAM1, L1CAM, ABAT, PBX3,
POFUT1, HTR7, MYLK, SCN2A, NDUFB11, MYLK3, WNT1, NTN1, HOXB7, CRYGD, IL1B, ABCC9, MAP2, CHD3, BMPR2, BMP2, FOXD3, TOM1, ENTPD2, RNF115, EDN2, OPHN1, TRAPPC9, SLC6A20, ELSPBP1,
CASP3, SHH, MYLIP, CHRNA7, CNTF, HIPK2, MARK3, TRPC4, UCN, STX1A, SEMA3A, HOXD9, BDKRB1, CHGA, PBX2, AKT1, EPB41L2, NRG3, HCN2, SHC3, MNX1, BMP10, AQP1, DPYS, PROS1,
KNG1, TMEFF2, RGMA, RAPH1, ANO1, CCKAR, OPRL1, HLX, HOXB8, SEMA5A, PTK7, BBS2, KCNIP4, DBI, HOXB9, GLP2R, SPON1, INS, CFTR, P2RX1, WTIP, MME, STX1B, GAP43

Set: enteric nervous system
Two ganglionated neural plexuses in the gut wall which form one of the three major divisions of the autonomic nervous system. The enteric nervous system innervates the gastrointestinal tract, the pancreas, and the gallbladder. It contains sensory neurons, interneurons, and motor neurons. Thus the circuitry can autonomously sense the tension and the chemical environment in the gut and regulate blood vessel tone, motility, secretions, and fluid transport. The system is itself governed by the central nervous system and receives both parasympathetic and sympathetic innervation. (BRENDA Tissue and Enzyme Source Ontology, BTO_0002506)
